# PAK1 (p21 (RAC1) activated kinase 1)

Organism: Homo sapiens
Source: KEA3, The Kinase Library library
Content: substrates predicted from peptide-array kinase motifs

Predicted substrates (795):
ABCA7, ABHD15, ABL1, ABLIM1, ABLIM3, ACIN1, ACSS2, ACTL8, ADD1, ADGRG1, ADRB1, ADRB2, AEBP2, AGAP2, AHNAK, AKAP11, AKAP12, AKAP13, AKAP17A, AKNA, ALKBH5, ALPK3, ANK3, ANKRD33B, ANKS1A,
APTX, ARHGAP11A, ARHGAP17, ARHGAP20, ARHGAP21, ARHGAP23, ARHGAP30, ARHGAP39, ARHGAP9, ARHGEF11, ARHGEF12, ARHGEF18, ARHGEF2, ARHGEF26, ARHGEF5, ARID1A, ARID1B, ARID3A, ARID4A, ARK2N, ARPC2, ASH1L, ASPHD1, ASPM, ATAD2,
ATF7, ATF7-NPFF, ATF7IP, ATL2, ATOSB, ATP1A1, ATP2B2, ATR, ATRX, ATXN1, AVL9, BAG4, BAG6, BAHD1, BAZ1A, BAZ2A, BCLAF1, BDP1, BICDL2, BIVM, BORCS6, BRCA1, BRD1, BRPF1, BRWD3,
BTK, CAAP1, CACNA1C, CAD, CALD1, CAMK2A, CAMK2D, CAMK2G, CAMSAP1, CAMSAP2, CAPN1, CAPN2, CASKIN1, CASKIN2, CBARP, CBFA2T3, CBX3, CBX5, CCDC120, CCDC86, CCDC88B, CCDC9, CCNY, CCNYL1, CCR7,
CD74, CDC25A, CDC25B, CDC27, CDC42BPA, CDC42EP4, CDCA2, CDCA7, CDCA8, CDK11B, CDK12, CDK13, CDK14, CDK17, CDK18, CDK6, CDKN1A, CDR2L, CENPA, CENPF, CEP128, CEP170B, CEP85, CFTR, CGN,
CGNL1, CHD1, CHD8, CHERP, CHKB, CIC, CIT, CLASP1, CLDN23, CLIC6, CLK2, CLK3, CLK4, CLOCK, COL16A1, CORO7, CPAP, CRACD, CRACR2B, CREBZF, CRYBG1, CRYBG3, CTDSPL2, CTNNB1, CTR9,
CUX1, CWC22, DAPK3, DCAF10, DCLRE1A, DDA1, DDX17, DDX23, DEF6, DENND1A, DENND1B, DENND2A, DENND2B, DENND2C, DENND4A, DENND4C, DENND6A, DEPDC5, DEPTOR, DGAT1, DGKZ, DGUOK, DLG5, DLGAP1, DMAP1,
DMXL1, DMXL2, DNMT1, DNPEP, DNTTIP1, DOCK1, DOCK2, DOCK5, DOCK7, DONSON, DOT1L, DRD2, DRD4, DSN1, DSP, DUOX1, DUSP11, DUSP16, DVL2, EDC3, EHBP1L1, EI24, EIF4G1, ELFN2, EML3,
EMSY, EPB41, EPB41L2, EPB41L3, EPB41L4B, EPS8, EPS8L3, EPSTI1, ERCC6, ERRFI1, ESR1, ESR2, EVI5, FAM131B, FAM171A1, FAM47A, FBXO22, FBXO41, FBXO42, FCHSD2, FHOD1, FHOD3, FIGNL1, FMNL2, FMNL3,
FNBP1, FNIP1, FOSL2, FOXP2, FRAT1, FRMD4B, FRS2, FRYL, GAB3, GABRB1, GABRB3, GAS2L1, GAS7, GATA3, GIT2, GJD2, GLI1, GLI3, GMIP, GNA12, GOLGA3, GOLGB1, GON4L, GP1BA, GPATCH2,
GPATCH8, GPR15, GPR161, GPR174, GRID2IP, GRIN1, GRIP1, GRIP2, GRK7, GRN, GRWD1, GTF2I, GTF3C1, GTF3C2, GTSE1, GUCA1B, GYS1, H2BC3, HBP1, HDAC6, HEATR3, HECTD1, HEG1, HELLS, HEPH,
HERC1, HEXD, HEXIM1, HIRIP3, HLCS, HOXB4, HSD17B11, HTT, HUWE1, IER2, IL1A, IL1RAP, IL2RA, ILDR1, IMMT, INCENP, INF2, IRAG1, IRF2BP2, IRF2BPL, IRS1, IRS2, ITGB1BP1, ITPR1, ITPRID2,
JADE2, JMJD6, JMY, KAT5, KAT6A, KATNA1, KATNIP, KCMF1, KCNH2, KCNJ13, KCNJ16, KCNK3, KCNK9, KCNN2, KCNQ1, KCNQ2, KCTD15, KCTD8, KDM2B, KDM3B, KIAA1217, KIAA1671, KIF11, KIF13B, KIF14,
KIF16B, KIF1C, KIF20B, KIF23, KIF2A, KIF2C, KIF3A, KIF4A, KIF7, KIT, KLC4, KMT2A, KMT2B, KMT2D, KNL1, KSR1, KSR2, LAG3, LARP1, LARP1B, LARP7, LEMD2, LIMCH1, LIMK1, LIMK2,
LIN9, LIPE, LLGL2, LMO7, LRCH2, LRCH3, LRRC47, LRRFIP1, LRRFIP2, LTBP2, LTF, LYAR, MAP1S, MAP2, MAP3K2, MAP3K7, MAP4K2, MAP4K3, MAP7D1, MAP7D3, MAP9, MAPK8IP3, MARK1, MARK4, MAST1,
MAST2, MAST3, MAST4, MATR3, MBD4, MCM9, MCTP2, MED14, MEN1, MEPCE, MEX3D, MICAL1, MICAL3, MICALL1, MIDEAS, MISP3, MITF, MKI67, MKNK2, MLLT3, MLPH, MN1, MORC3, MPHOSPH8, MPIG6B,
MPRIP, MSANTD4, MTMR10, MTMR14, MTUS1, MUC16, MVD, MYBBP1A, MYBPC3, MYCT1, MYD88, MYH15, MYL11, MYO10, MYO1E, MYO1F, MYO3A, MYO7B, MYO9B, NAA38, NAV1, NBEAL1, NCAPD3, NCAPH, NCF1,
NCOA6, NCOR1, NCOR2, NDC80, NELFA, NELFE, NEO1, NES, NET1, NF1, NFATC2, NFATC4, NGEF, NHSL3, NIBAN1, NIFK, NIN, NOL8, NOLC1, NOP2, NSD2, NSD3, NUCKS1, NUFIP2, NUMA1,
OBSCN, ORAI1, OSBPL10, OSBPL5, OTOP3, OXR1, P2RY2, P3H3, PABIR1, PABIR2, PAK3, PAK4, PAK5, PAK6, PALB2, PALM2AKAP2, PANK2, PARP10, PARP8, PAWR, PBRM1, PCF11, PCLO, PCM1, PCNT,
PCNX1, PDE12, PDE1C, PDE3A, PDE3B, PDE4D, PDE4DIP, PDE7B, PDLIM5, PELI1, PEX1, PFAS, PFKFB2, PHC2, PHC3, PHETA1, PHF14, PHF3, PHLDB1, PHLPP2, PIANP, PIGB, PIGX, PIK3C2B, PIMREG,
PIP5K1C, PITPNM1, PKD1, PKD2, PKP1, PKP2, PKP3, PLCB3, PLCG2, PLCL1, PLEKHA3, PLEKHA5, PLEKHA6, PLEKHG2, PLIN1, PLIN5, PLK1, PLPP7, PLXDC2, PLXNB1, PML, PNN, POLR1E, POLR3C, POU5F1,
PPFIA3, PPHLN1, PPIP5K2, PPM1H, PPP1R10, PPP1R11, PPP1R12A, PPP1R12B, PPP1R12C, PPP1R18, PPP1R26, PPP1R3A, PPP2R5D, PRDM2, PRICKLE1, PRICKLE2, PRICKLE3, PRKAG2, PRKD1, PRKD2, PRKD3, PRKDC, PRP4K, PRPF38B, PRR36,
PRRC2A, PRRT3, PSEN1, PTPN13, PXN, PYGB, PYGL, PYGM, PYGO2, RACGAP1, RAF1, RALA, RAP1GAP, RAPGEF1, RAPGEF2, RAPGEF6, RARA, RARG, RASAL2, RASAL3, RASGRF1, RASGRP2, RASIP1, RASSF1, RASSF8,
RBM15, RBM15B, RBM17, RBM34, RBM6, RBM8A, RCSD1, RECQL4, RECQL5, REM2, RERE, RETSAT, RFFL, RGCC, RGL2, RGS10, RGS18, RHBDF1, RHBDF2, RIF1, RIPK1, RIPOR2, RND3, RNF111, RNF157,
RNF19A, RNF217, RNF223, RNF31, RPL34, RPS6, RPTOR, RRAD, RREB1, RSBN1, RSF1, RTF1, RTN4, RYR2, SACK1B, SACK1E, SACK1G, SACK1H, SALL3, SAMSN1, SAP30L, SAPCD2, SART1, SASH1, SBSPON,
SCAF1, SCAF11, SCAP, SCARF1, SCLT1, SCN7A, SCYL2, SECISBP2L, SELENON, SEPTIN1, SETD1A, SETD2, SETD5, SETMAR, SF1, SF3B1, SGO1, SGO2, SGPP1, SH2D3C, SH3PXD2A, SHKBP1, SHROOM2, SHROOM3, SIK2,
SIPA1, SIPA1L1, SLA, SLA2, SLC14A2, SLC27A3, SLC4A4, SLC66A2, SLC8B1, SLC9A3, SLF2, SLITRK4, SLX9, SMARCB1, SMARCC1, SMCHD1, SON, SORBS2, SOX9, SP100, SPAG1, SPAST, SPATS2, SPEG, SPICE1,
SPN, SPTBN1, SRBD1, SRCAP, SRGAP3, SRRM1, SRRM2, SRSF10, SRSF12, SRSF2, STAR, STARD13, STARD8, STIM1, STK11IP, STK24, STK32C, STX18, SUN2, SUPT16H, SUPT6H, SYNE1, SYNPO, SYNPO2, TAB1,
TACSTD2, TAF15, TANC2, TBC1D12, TBC1D30, TBC1D5, TBX15, TBX21, TCF20, TDRD3, TENT2, TERF2IP, TESK2, TFAM, TGFB1I1, TH, THEMIS2, TMEM100, TMEM217, TMEM94, TNNI3, TNS3, TOR4A, TP53BP1, TP53RK,
TPSAB1, TPSB2, TRA2A, TRA2B, TRAK1, TRPC6, TRPS1, TSC2, TSPYL2, TTC39B, TTC7A, TTN, TUSC2, TWIST1, TXNRD3, UACA, UBA1, UBE2J1, UBE2O, UBR1, UBR5, UHRF1, UNC45A, USP13, USP34,
USP6NL, UVRAG, VANGL1, VAV2, VIPR1, WASF2, WDFY3, WDHD1, WDR13, WDR26, WDR4, WDR43, WDR44, WDR62, WDR81, WNK1, WNK4, WRNIP1, WT1, WWC3, YTHDC1, YWHAB, YWHAG, YWHAZ, ZBTB44,
ZC3H11A, ZC3H11B, ZC3H13, ZC3HAV1, ZCCHC17, ZFC3H1, ZFHX3, ZFP36L1, ZFP91, ZFYVE19, ZHX3, ZNF212, ZNF318, ZNF337, ZNF518A, ZNF609, ZNF687, ZNF692, ZNF787, ZRANB1
